Organism: Rattus norvegicus
Source: Rat Genome Database disease ontology annotations
Evidence codes: ISO sequence orthology

Genes annotated directly (1):
- Nsmce2 (NSE2 SUMO ligase component of SMC5/6 complex): ISO from OMIM; ISO from ClinVar PMID:25105364

Disease: Seckel syndrome 10
A Seckel syndrome that has material basis in compound heterozygous mutation in the NSMCE2 gene on chromosome 8q24.
Identifier: DOID:0070008
Synonyms: NSMCE2-RELATED CONDITION; SCKL10
Parent terms: is a Seckel syndrome
